# intermediate mesoderm development

Organism: Danio rerio
Source: Gene Ontology annotations
Aspect: biological process
Evidence codes: IMP mutant phenotype

The process whose specific outcome is the progression of the intermediate mesoderm over time, from its formation to the mature structure. The intermediate mesoderm is located between the lateral mesoderm and the paraxial mesoderm. It develops into the kidney and gonads.

Genes annotated directly (1):
- osr1 (odd-skipped related transcription factor 1): acts upstream of or within, IMP PMID:18787069

Identifier: GO:0048389
Parent terms: is a mesoderm development
